Organism: Schizosaccharomyces pombe
Source: Gene Ontology annotations
Aspect: biological process
Evidence codes: IDA direct assay

Genes annotated directly (2):
- fbh1 (DNA helicase I, ubiquitin ligase F-box adaptor Fbh1): involved in, IDA PMID:25165823
- skp1 (SCF ubiquitin ligase complex subunit Skp1): involved in, IDA PMID:25165823

Further genes annotated to more specific terms (9):
mek1 atf1 sty1 cig2 dsk1 crb2 ada2 rad50 cig1

GO term: regulation of DNA recombination
Any process that modulates the frequency, rate or extent of DNA recombination, a DNA metabolic process in which a new genotype is formed by reassortment of genes resulting in gene combinations different from those that were present in the parents.
Identifier: GO:0000018
Parent terms: is a regulation of DNA metabolic process
Regulates: regulates DNA recombination
Child terms with annotated genes: regulation of reciprocal meiotic recombination (7); regulation of double-strand break repair via homologous recombination (2); negative regulation of DNA recombination (1); positive regulation of DNA recombination (3)
